Organism: Candida parapsilosis CDC317
Source: Gene Ontology annotations
Aspect: molecular function
Evidence codes: IEA electronic annotation

Genes annotated directly: enables, IEA (4):
- CPAR2_203970 (threonine aldolase)
- FUM11 (fumarase)
- GLY1 (Gly1p)
- FUM12 (Fum12p)

Further genes annotated to more specific terms (28):
PCK1, CPAR2_102960, FAS1, CPAR2_704360, CPAR2_402290, LYS4, ADE13, ILV3, PHHB, NTG1, CPAR2_405780, CPAR2_101030, HIS7, CPAR2_807860, CPAR2_400420, ACO2, CPAR2_400560, MVD, TRP3, CPAR2_601790, FBA1, GAD1, CPAR2_207000, RBT7, CPAR2_503870,
PDC11, CPAR2_105990, CPAR2_806890

GO term: lyase activity
Catalysis of the cleavage of C-C, C-O, C-N and other bonds by other means than by hydrolysis or oxidation, or conversely adding a group to a double bond. They differ from other enzymes in that two substrates are involved in one reaction direction, but only one in the other direction. When acting on the single substrate, a molecule is eliminated and this generates either a new double bond or a new ring.
Identifier: GO:0016829
Parent terms: is a catalytic activity
Child terms with annotated genes: carbon-carbon lyase activity (10); carbon-oxygen lyase activity (12); carbon-nitrogen lyase activity (2); carbon-sulfur lyase activity (2); phosphorus-oxygen lyase activity (2); 3'-deoxyribose phosphate lyase activity (1)
